Organism: Homo sapiens
Source: Probes & Drugs

Targets (6):
- CYP3A4 (cytochrome P450 family 3 subfamily A member 4): biochemical pActivity 4.4
- INHA (inhibin subunit alpha): inhibitor
- KDM4E (lysine demethylase 4E): biochemical pActivity 4.9
- LMNA (lamin A/C): biochemical pActivity 6.1
- PPO2: biochemical pActivity 5.35
- TSHR (thyroid stimulating hormone receptor): biochemical pActivity 4.5

Compound: PROTIONAMIDE
